Transcription factor: ZAT7 (AT3G46090)
Species: Arabidopsis thaliana
Database: AGRIS AtRegNet

Confirmed direct targets, activated (1):
IRX3
